lipoprotein lipase activator activity
Homo sapiens, Gene Ontology annotations

Binds to and increases the activity of a lipoprotein lipase, an enzyme that catalyzes of the hydrolysis of a lipid within a lipoprotein.

Identifier: GO:0060230
Parent terms: is a lipase activator activity
Aspect: molecular function
Evidence codes: IDA direct assay; IMP mutant phenotype

Genes annotated directly (4):
- APOA5 (apolipoprotein A5): enables, IDA (has input LPL; part of positive regulation of very-low-density lipoprotein particle remodeling) PMID:16806135; IDA PMID:18635818
- APOC2 (apolipoprotein C2): enables, IDA PMID:10727238; IDA PMID:15878877; IDA PMID:270715
- APOH (apolipoprotein H): enables, IDA PMID:7417307
- GPIHBP1 (glycosylphosphatidylinositol anchored high density lipoprotein binding protein 1): enables, IMP PMID:20124439; IDA (has input LPL) PMID:29899144
